Relations of Homo sapiens ST20-AS1 in curated interaction databases, through Pathway Commons

ST20-AS1 interacts with HNRNPH1 (BioGRID) [PMID 26760575]; PPP1CC (IntAct) [PMID 28330616].